Structure: outer renal medulla
Species: Mus musculus
Database: Alliance of Genome Resources curated wild-type expression
Identifier: EMAPA:28310
Parent terms: part of renal medulla
Child terms with annotated genes: loop of Henle, outer medullary portion (293); outer medullary interstitium (68); outer medullary collecting duct (162); outer stripe of outer medulla (170); inner stripe of outer medulla (82); kidney outer medulla peritubular capillary (1)
Aspect: anatomical structure

Genes expressed here (353):
- 0610005C13Rik: (TS28, RNA in situ); (TS25, RNA in situ)
- AA986860: (TS26, RNA in situ)
- Aadac: (TS28, RNA in situ); (TS26, RNA in situ)
- Aadat: (TS26, RNA in situ); (TS28, RNA in situ)
- Aard: (TS28, RNA in situ)
- Abr (active BCR-related gene): (TS26, RNA in situ); (TS28, RNA in situ)
- Acaa2: (TS26, RNA in situ); (TS28, RNA in situ)
- Acadm: (TS26, RNA in situ); (TS28, RNA in situ)
- Acat2: (TS26, RNA in situ)
- Ace: (TS28, RNA in situ)
- Ace2: (TS26, RNA in situ)
- Acox1: (TS28, RNA in situ)
- Acox2: (TS28, RNA in situ)
- Acsl1: (TS28, RNA in situ)
- Acsm1: (TS28, RNA in situ)
- Actc1: (TS28, RNA in situ); (TS26, RNA in situ)
- Adamts1: (TS26, RNA in situ)
- Adamts16: (TS26, RNA in situ)
- Adgra3: (TS26, RNA in situ)
- Adgrg1: (TS28, RNA in situ); (TS26, RNA in situ)
- Adh1: (TS28, RNA in situ)
- Adk: (TS26, RNA in situ)
- Afm: (TS28, RNA in situ)
- Afp: (TS26, RNA in situ)
- Akr1c6: (TS28, RNA in situ)
- Aktip: (TS26, RNA in situ)
- Aldh1a1: (TS28, RNA in situ) PMID:11744377
- Aldh1a2: (TS26, RNA in situ)
- Aldh1l1: (TS28, RNA in situ)
- Aldh4a1 (aldehyde dehydrogenase 4 family, member A1): (TS28, RNA in situ); (TS26, RNA in situ)
- Aldh7a1 (aldehyde dehydrogenase family 7, member A1): (TS26, RNA in situ); (TS28, RNA in situ)
- Aldh9a1: (TS28, RNA in situ); (TS26, RNA in situ)
- Aldoa (aldolase A, fructose-bisphosphate): (TS26, RNA in situ); (TS28, RNA in situ)
- Aldob: (TS28, RNA in situ); (TS26, RNA in situ)
- Angpt1: (TS27, RNA in situ) PMID:10446940
- Angpt2: (TS26, RNA in situ) PMID:10446940
- Anp32b: (TS26, RNA in situ)
- Anpep (alanyl aminopeptidase, membrane): (TS28, RNA in situ); (TS26, RNA in situ)
- Anxa11 (annexin A11): (TS26, RNA in situ); (TS28, RNA in situ)
- Anxa13: (TS26, RNA in situ)
- Ap1m2: (TS26, RNA in situ); (TS28, RNA in situ)
- Apom: (TS28, RNA in situ)
- App: (TS26, RNA in situ)
- Aqp1: (TS28, immunohistochemistry); (TS28, immunohistochemistry) PMID:18618131; 1 more
- Aqp11: (TS28, RNA in situ); (TS26, RNA in situ)
- Aqp2: (TS26, RNA in situ); (TS28, immunohistochemistry); 2 more
- Aqp3: (TS28, RNA in situ)
- Aqp4: (TS28, RNA in situ); (TS26, RNA in situ)
- Aqp6: (TS28, RNA in situ)
- Arc (activity regulated cytoskeletal-associated protein): (TS26, RNA in situ); (TS28, RNA in situ)
- Arhgap24: (TS28, RNA in situ); (TS26, RNA in situ)
- Ass1: (TS28, RNA in situ)
- Atp1b1 (ATPase, Na+/K+ transporting, beta 1 polypeptide): (TS28, RNA in situ); (TS26, RNA in situ)
- Atp6v1b1: (TS28, RNA in situ)
- Atp6v1e1: (TS26, RNA in situ); (TS28, RNA in situ)
- Azgp1: (TS28, RNA in situ)
- B4galt6: (TS26, RNA in situ); (TS28, RNA in situ)
- Bdh2: (TS28, RNA in situ)
- Bmp4: (TS26, RNA in situ)
- Bsnd: (TS26, RNA in situ); (TS28, RNA in situ)
- C130073F10Rik: (TS28, RNA in situ)
- C1qbp: (TS28, RNA in situ)
- C1qtnf3: (TS28, RNA in situ)
- Ca2: (TS26, RNA in situ); (TS28, RNA in situ)
- Ca4: (TS26, RNA in situ); (TS28, RNA in situ)
- Calb1: (TS28, immunohistochemistry)
- Calm2: (TS28, RNA in situ)
- Casr: (TS26, RNA in situ); (TS28, RNA in situ)
- Ccdc198: (TS26, RNA in situ)
- Ccnd1: (TS26, RNA in situ); (TS28, RNA in situ)
- Ccnd2: (TS26, RNA in situ)
- Cd2ap (CD2-associated protein): (TS26, RNA in situ); (TS28, RNA in situ)
- Cd83: (TS28, RNA in situ)
- Cdh1: (TS26, RNA in situ)
- Cdh11 (cadherin 11): (TS26, RNA in situ)
- Cdh6 (cadherin 6): (TS26, RNA in situ)
- Cdk4: (TS26, RNA in situ); (TS28, RNA in situ)
- Cdkn1c: (TS26, RNA in situ)
- Cfh: (TS28, RNA in situ); (TS26, RNA in situ)
- Cgref1: (TS28, RNA in situ)
- Chrdl1: (TS28, RNA in situ) PMID:11401399
- Chrnb2: (TS26, RNA in situ)
- Chst2: (TS26, RNA in situ)
- Clcn5: (TS26, RNA in situ)
- Clcnka (chloride channel, voltage-sensitive Ka): (TS28, RNA in situ); (TS26, RNA in situ)
- Clcnkb: (TS26, RNA in situ); (TS28, RNA in situ)
- Cldn1: (TS26, RNA in situ)
- Cldn10: (TS28, RNA in situ); (TS26, RNA in situ)
- Cldn19: (TS26, RNA in situ)
- Cldn2: (TS26, RNA in situ)
- Cldn6 (claudin 6): (TS28, RNA in situ)
- Cldn8: (TS26, RNA in situ); (TS28, RNA in situ)
- Clrn3: (TS28, RNA in situ); (TS26, RNA in situ)
- Clu: (TS26, RNA in situ)
- Col18a1: (TS28, RNA in situ)
- Col4a1: (TS26, RNA in situ)
- Col6a1: (TS26, RNA in situ)
- Coxfa4: (TS26, RNA in situ); (TS28, RNA in situ)
- Cpt1a: (TS26, RNA in situ)
- Cryl1: (TS28, RNA in situ)
- Crym: (TS25, RNA in situ); (TS27, RNA in situ); 1 more
- Csrp1: (TS26, RNA in situ)
- Ctnna1 (catenin alpha 1): (TS28, RNA in situ); (TS26, RNA in situ)
- Ctnnb1: (TS28, RNA in situ)
- Ctnnd1: (TS26, RNA in situ)
- Cxcl12: (TS28, RNA in situ); (TS26, RNA in situ)
- Cxxc4 (CXXC finger 4): (TS26, RNA in situ)
- Cycs: (TS26, RNA in situ); (TS28, RNA in situ)
- Cyp2j6: (TS28, RNA in situ)
- Cyp4a12a: (TS28, RNA in situ)
- Cyp4a12b: (TS28, RNA in situ)
- Cyp7b1: (TS28, RNA in situ)
- Dab2 (disabled 2, mitogen-responsive phosphoprotein): (TS26, RNA in situ); (TS28, RNA in situ)
- Dcdc2a: (TS26, RNA in situ)
- Dcn: (TS26, RNA in situ); (TS28, RNA in situ)
- Dld: (TS26, RNA in situ); (TS28, RNA in situ)
- Dll1: (TS27, RNA in situ); (TS28, RNA in situ)
- Dlst: (TS28, RNA in situ); (TS26, RNA in situ)
- Dnajc22: (TS28, RNA in situ)
- Eci2: (TS28, RNA in situ)
- Efnb2: (TS28, knock-in reporter) PMID:11729236
- Emilin1: (TS26, RNA in situ)
- Enpp2: (TS26, RNA in situ); (TS28, RNA in situ)
- Entpd5: (TS28, RNA in situ)
- Eps8: (TS26, RNA in situ); (TS28, RNA in situ)
- Eps8l2: (TS26, RNA in situ)
- Extl3: (TS26, RNA in situ)
- Ezr: (TS28, RNA in situ); (TS26, RNA in situ)
- Fabp3: (TS28, RNA in situ); (TS26, RNA in situ)
- Fbp1: (TS28, RNA in situ)
- Fgf1: (TS26, RNA in situ)
- Fgfr2 (fibroblast growth factor receptor 2): (TS26, RNA in situ)
- Fggy: (TS28, RNA in situ); (TS26, RNA in situ)
- Fhod1: (TS26, RNA in situ); (TS28, RNA in situ)
- Fmo2: (TS28, RNA in situ)
- Folr1: (TS28, RNA in situ); (TS26, RNA in situ)
- Foxi1: (TS26, RNA in situ); (TS28, RNA in situ)
- Frk: (TS28, RNA in situ); (TS26, RNA in situ)
- Fxyd2: (TS28, RNA in situ)
- Fyn: (TS26, RNA in situ)
- Gad1: (TS28, RNA in situ)
- Gas5: (TS26, RNA in situ)
- Gata2: (TS26, RNA in situ); (TS28, RNA in situ)
- Gclc: (TS26, RNA in situ); (TS28, RNA in situ)
- Gcnt1: (TS28, RNA in situ); (TS26, RNA in situ)
- Gcsh: (TS26, RNA in situ)
- Gk: (TS28, RNA in situ)
- Glud1: (TS26, RNA in situ)
- Glul: (TS28, RNA in situ); (TS26, RNA in situ)
- Glyctk: (TS28, RNA in situ)
- Gm2a: (TS26, RNA in situ); (TS28, RNA in situ)
- Gna14: (TS26, RNA in situ)
- Got2: (TS26, RNA in situ)
- Gpi1: (TS26, RNA in situ); (TS28, RNA in situ)
- Gprc5c: (TS26, RNA in situ); (TS28, RNA in situ)
- Gpx6: (TS28, RNA in situ); (TS26, RNA in situ)
- Gsn: (TS28, RNA in situ)
- Gsr: (TS26, RNA in situ)
- Gss: (TS28, RNA in situ); (TS26, RNA in situ)
- Gsta1: (TS27, RNA in situ); (TS28, RNA in situ)
- Gsta4: (TS26, RNA in situ)
- Gstm2 (glutathione S-transferase, mu 2): (TS28, RNA in situ); (TS26, RNA in situ)
- Gucy1a1: (TS26, RNA in situ)
- Hhex: (TS28, RNA in situ)
- Hipk2: (TS26, RNA in situ)
- Hoxa13: (TS28, RNA in situ); (TS26, RNA in situ)
- Hpgd: (TS28, RNA in situ)
- Hsd3b5: (TS28, RNA in situ); (TS26, RNA in situ)
- Id3: (TS28, RNA in situ); (TS26, RNA in situ)
- Idh1: (TS26, RNA in situ)
- Ifit1: (TS28, RNA in situ); (TS26, RNA in situ)
- Igsf5 (immunoglobulin superfamily, member 5): (TS26, RNA in situ)
- Ihh: (TS27, RNA in situ) PMID:12399320
- Itga7: (TS28, RNA in situ)
- Kank1: (TS28, RNA in situ); (TS26, RNA in situ)
- Kcnd2: (TS26, RNA in situ)
- Kcnj1: (TS26, RNA in situ); (TS28, RNA in situ)
- Kcnj15: (TS26, RNA in situ); (TS28, RNA in situ)
- Kcnj16: (TS26, RNA in situ)
- Kcnk1: (TS26, RNA in situ); (TS28, RNA in situ)
- Klhdc8a: (TS28, RNA in situ)
- Krt18: (TS26, RNA in situ); (TS28, RNA in situ)
- Krt23: (TS26, RNA in situ)
- Krt7: (TS28, RNA in situ); (TS26, RNA in situ)
- Krt8: (TS26, RNA in situ)
- L1cam: (TS28, RNA in situ)
- Lama1: (TS26, RNA in situ)
- Lama5 (laminin, alpha 5): (TS26, RNA in situ)
- Lamb1: (TS28, RNA in situ); (TS26, RNA in situ)
- Lamc1: (TS26, RNA in situ)
- Ldha: (TS28, RNA in situ); (TS26, RNA in situ)
- Lef1: (TS26, RNA in situ)
- Lig1: (TS26, RNA in situ); (TS28, RNA in situ)
- Lilrb4a: (TS28, RNA in situ)
- Lrp2: (TS28, RNA in situ); (TS26, RNA in situ)
- Ly6a: (TS28, RNA in situ); (TS26, RNA in situ)
- Lyplal1: (TS28, RNA in situ)
- Mal: (TS26, RNA in situ); (TS28, RNA in situ)
- Map3k7: (TS26, RNA in situ)
- Mboat1: (TS26, RNA in situ)
- Mdh1: (TS26, RNA in situ); (TS28, RNA in situ)
- Mdh2: (TS28, RNA in situ)
- Mdk: (TS26, RNA in situ)
- Me3: (TS28, RNA in situ)
- Mecom: (TS26, RNA in situ)
- Mgp: (TS28, RNA in situ)
- Mgst1: (TS26, RNA in situ)
- Mif: (TS26, RNA in situ)
- Mlxipl: (TS28, RNA in situ)
- Mmrn1 (multimerin 1): (TS28, RNA in situ)
- Mt1: (TS28, RNA in situ); (TS26, RNA in situ)
- Mtcl1: (TS28, RNA in situ)
- Muc20: (TS26, RNA in situ); (TS28, RNA in situ)
- Napsa: (TS28, RNA in situ) PMID:11575428; (TS28, RNA in situ)
- Ndel1: (TS28, RNA in situ)
- Negr1: (TS28, RNA in situ); (TS26, RNA in situ)
- Nfat5: (TS26, RNA in situ)
- Nr1h4: (TS28, RNA in situ)
- Nudt19: (TS28, RNA in situ); (TS26, RNA in situ)
- Olfml3: (TS26, RNA in situ)
- Pamr1 (peptidase domain containing associated with muscle regeneration 1): (TS26, RNA in situ)
- Pax8 (paired box 8): (TS28, RNA in situ)
- Pde11a: (TS28, immunohistochemistry) PMID:33127481
- Pde8b: (TS26, RNA in situ); (TS28, RNA in situ)
- Pdgfra: (TS26, RNA in situ)
- Pdha1: (TS26, RNA in situ); (TS28, RNA in situ)
- Penk: (TS26, RNA in situ)
- Pepd: (TS28, RNA in situ)
- Pipox: (TS28, RNA in situ)
- Pkd1: (TS28, northern) PMID:9140045
- Pkd2: (TS28, immunohistochemistry) PMID:10770959
- Pla2g2f: (TS28, RNA in situ)
- Pla2g4a: (TS26, RNA in situ)
- Plat: (TS26, RNA in situ)
- Plau: (TS26, RNA in situ); (TS28, RNA in situ)
- Plekha1: (TS26, RNA in situ); (TS28, RNA in situ)
- Plekha5: (TS26, RNA in situ)
- Por: (TS28, RNA in situ); (TS26, RNA in situ)
- Ppm1l: (TS26, RNA in situ)
- Prdx1: (TS26, RNA in situ); (TS28, RNA in situ)
- Prnp: (TS28, RNA in situ)
- Prokr1: (TS28, RNA in situ)
- Prr5l: (TS26, RNA in situ)
- Prss8: (TS26, RNA in situ); (TS28, RNA in situ)
- Ptch1: (TS28, RNA in situ); (TS27, RNA in situ)
- Pter: (TS28, RNA in situ)
- Rassf9: (TS26, RNA in situ)
- Rbm47: (TS26, RNA in situ); (TS28, RNA in situ)
- Rcc1: (TS26, RNA in situ); (TS28, RNA in situ)
- Retreg1: (TS26, RNA in situ)
- Rhbg: (TS28, RNA in situ)
- Scnn1b: (TS28, RNA in situ); (TS26, RNA in situ)
- Scnn1g: (TS26, RNA in situ); (TS28, RNA in situ)
- Sdhd: (TS26, RNA in situ)
- Sema3a: (TS26, RNA in situ)
- Sema3c: (TS26, RNA in situ)
- Sema5a: (TS26, RNA in situ)
- Serpina1c: (TS26, RNA in situ); (TS28, RNA in situ)
- Sfi1: (TS26, RNA in situ)
- Sim1 (single-minded family bHLH transcription factor 1): (TS26, RNA in situ)
- Slc12a1: (TS28, RNA in situ); (TS28, RNA in situ) PMID:7573490; 1 more
- Slc12a8: (TS28, RNA in situ)
- Slc13a1: (TS28, RNA in situ)
- Slc13a3: (TS26, RNA in situ)
- Slc14a2: (TS28, RNA in situ)
- Slc16a10 (solute carrier family 16 (monocarboxylic acid transporters), member 10): (TS28, RNA in situ)
- Slc16a12 (solute carrier family 16 (monocarboxylic acid transporters), member 12): (TS26, RNA in situ)
- Slc16a7: (TS26, RNA in situ); (TS28, RNA in situ)
- Slc17a3: (TS28, RNA in situ)
- Slc18a1: (TS28, RNA in situ)
- Slc19a1: (TS26, RNA in situ); (TS28, RNA in situ)
- Slc1a1: (TS26, RNA in situ)
- Slc22a12: (TS26, RNA in situ); (TS28, RNA in situ)
- Slc22a13: (TS26, RNA in situ); (TS28, RNA in situ)
- Slc22a19: (TS28, RNA in situ); (TS26, RNA in situ)
- Slc22a2: (TS28, RNA in situ)
- Slc22a6: (TS28, RNA in situ)
- Slc23a1 (solute carrier family 23 (nucleobase transporters), member 1): (TS28, RNA in situ)
- Slc25a3 (solute carrier family 25 (mitochondrial carrier, phosphate carrier), member 3): (TS28, RNA in situ); (TS26, RNA in situ)
- Slc25a30: (TS26, RNA in situ); (TS28, RNA in situ)
- Slc25a5: (TS26, RNA in situ); (TS28, RNA in situ)
- Slc27a2: (TS26, RNA in situ); (TS28, RNA in situ)
- Slc33a1: (TS26, RNA in situ); (TS28, RNA in situ)
- Slc35a3 (solute carrier family 35 (UDP-N-acetylglucosamine (UDP-GlcNAc) transporter), member 3): (TS28, RNA in situ); (TS26, RNA in situ)
- Slc39a8 (solute carrier family 39 (metal ion transporter), member 8): (TS26, RNA in situ)
- Slc3a1: (TS26, RNA in situ); (TS28, RNA in situ)
- Slc43a2 (solute carrier family 43, member 2): (TS26, RNA in situ)
- Slc47a1: (TS28, RNA in situ); (TS26, RNA in situ)
- Slc4a11: (TS26, RNA in situ); (TS28, RNA in situ)
- Slc4a4: (TS26, RNA in situ)
- Slc5a1: (TS27, immunohistochemistry) PMID:10997927; (TS26, RNA in situ); 4 more
- Slc5a3: (TS26, RNA in situ); (TS28, RNA in situ)
- Slc60a2a: (TS28, RNA in situ)
- Slc67a1: (TS28, RNA in situ)
- Slc6a13: (TS26, RNA in situ); (TS28, RNA in situ)
- Slc6a15: (TS26, RNA in situ); (TS28, RNA in situ)
- Slc6a18: (TS28, RNA in situ); (TS26, RNA in situ)
- Slc6a19: (TS28, RNA in situ)
- Slc6a20b: (TS28, RNA in situ)
- Slc7a13: (TS28, RNA in situ); (TS26, RNA in situ)
- Slc7a9: (TS26, RNA in situ); (TS28, RNA in situ)
- Slc8a1: (TS28, RNA in situ); (TS26, RNA in situ)
- Slc9a3: (TS26, RNA in situ); (TS28, RNA in situ)
- Slc9a8: (TS28, RNA in situ)
- Slco1a1: (TS28, RNA in situ)
- Slco1a6: (TS28, RNA in situ); (TS26, RNA in situ)
- Slco4c1: (TS28, RNA in situ)
- Slit2: (TS26, RNA in situ)
- Snrpa1: (TS28, RNA in situ); (TS26, RNA in situ)
- Sord: (TS28, RNA in situ)
- Sorl1: (TS26, RNA in situ); (TS28, RNA in situ)
- Sort1 (sortilin 1): (TS26, RNA in situ)
- Sostdc1: (TS26, RNA in situ)
- Sox9: (TS27, RNA in situ)
- Spp1: (TS28, RNA in situ) PMID:18618131; (TS28, RNA in situ)
- Stc1: (TS26, RNA in situ)
- Steap2: (TS26, RNA in situ)
- Syne4: (TS26, RNA in situ)
- Tbc1d14: (TS26, RNA in situ)
- Tcn2: (TS28, RNA in situ)
- Tinag: (TS28, RNA in situ); (TS26, RNA in situ)
- Tjp1 (tight junction protein 1): (TS26, RNA in situ)
- Tmem176a: (TS28, RNA in situ); (TS26, RNA in situ)
- Tmod3: (TS26, RNA in situ)
- Tmt1b: (TS28, RNA in situ)
- Tnc: (TS28, immunohistochemistry) PMID:2440899
- Tnnc1: (TS26, RNA in situ)
- Tpi1: (TS26, RNA in situ); (TS28, RNA in situ)
- Trmt10c: (TS28, RNA in situ); (TS26, RNA in situ)
- Ttr: (TS28, RNA in situ)
- Ube4b: (TS28, RNA in situ); (TS26, RNA in situ)
- Ugt1a10: (TS26, RNA in situ)
- Ugt1a2 (UDP glucuronosyltransferase 1 family, polypeptide A2): (TS28, RNA in situ); (TS26, RNA in situ)
- Ugt1a6b: (TS28, RNA in situ); (TS26, RNA in situ)
- Ugt2b34: (TS26, RNA in situ); (TS28, RNA in situ)
- Ugt2b37: (TS28, RNA in situ)
- Umod: (TS28, RNA in situ); (TS28, RNA in situ) PMID:18618131; 1 more
- Uqcrc1: (TS26, RNA in situ); (TS28, RNA in situ)
- Uqcrh: (TS28, RNA in situ)
- Vav3: (TS28, RNA in situ); (TS26, RNA in situ)
- Vezf1: (TS27, RNA in situ)
- Vil1: (TS26, RNA in situ); (TS28, RNA in situ)
- Vill: (TS28, RNA in situ)
- Vim: (TS26, RNA in situ)
- Wnk4: (TS28, RNA in situ); (TS26, RNA in situ)
- Wnt11: (TS27, RNA in situ); (TS26, RNA in situ)
- Wnt4 (WNT family member 4): (TS27, RNA in situ); (TS25, RNA in situ); 1 more
- Wnt9b (WNT family member 9B): (TS25, RNA in situ); (TS27, RNA in situ); 1 more
- Wscd1 (WSC domain containing 1): (TS26, RNA in situ)
- Wt1: (TS27, RNA in situ)
- Zeb2 (zinc finger E-box binding homeobox 2): (TS26, RNA in situ)
- Zfp536: (TS26, RNA in situ)
- Zfp7: (TS28, RNA in situ); (TS26, RNA in situ)

Further genes annotated to more specific terms (86):
Tfe3, Aggf1, Gprc5a, Slc22a22, Hmgb2, Esm1, Rnf146, Hmgb1, Adgrg6, Smarca5, Idh3a, Rela, Lsr, Nr3c2, Agt, Rnf43, Tead2, Trim44, Slc2a5, Cited2, Hnf1b, Cttn, Esrrg, Vegfa, Dkk1,
Trim2, Bmp2, Cpt1c, Hoxb6, Rsf1, Gata3, Preb, Klf3, Smarce1, Pou3f3, Gcm1, Foxj2, Trp53, Tfap2b, Elk4, Pax2, Tacc3, Klhl21, Mafb, Fblim1, Anapc11, Kpna2, Hes5, Otub1, Rorc,
Zfp91, Slc22a8, Rad18, Id4, Hmga1, Cyp2j5, Txnl1, Plagl2, Cux2, E2f1, Slc35b1, Fstl1, Arfgap2, Sox4, Timm8b, Ncoa3, Gart, Fhl1, Sap18, Stxbp2, Mtss1, Tfdp1, Ncoa1, Prdx5, Arnt2,
Zbtb7a, Scin, Rarb, Hmga1b, Ing4, Neurod4, Slc23a2, Pole3, Bop1, Tcf7l1, Pja1
